Organism: Xenopus tropicalis
Source: Gene Ontology annotations
Aspect: molecular function
Evidence codes: IBA biological aspect of ancestor

Genes annotated directly (2):
- angel1 (angel homolog 1): enables, IBA
- angel2 (angel homolog 2): enables, IBA

GO term: RNA 2',3'-cyclic phosphatase activity
Catalysis of the reaction: a 3'-end 2',3'-cyclophospho-ribonucleotide-RNA + 2 H2O = a 3'-end ribonucleotide-RNA + phosphate + H+.
Identifier: GO:0160272
Parent terms: is a phosphatase activity; is a catalytic activity, acting on RNA
